Organism: Rattus norvegicus
Source: Gene Ontology annotations
Aspect: molecular function
Evidence codes: IBA biological aspect of ancestor; IDA direct assay; IEA electronic annotation; ISO sequence orthology

Genes annotated directly (2):
- Slc13a1 (solute carrier family 13 member 1): enables, IDA PMID:7816544; IDA PMID:8175644; IBA; IEA; 1 more
- Slc13a4 (solute carrier family 13 member 4): enables, ISO

GO term: sodium:sulfate symporter activity
Enables the transfer of a solute or solutes from one side of a membrane to the other according to the reaction: sulfate(out) + Na+(out) = sulfate(in) + Na+(in).
Identifier: GO:0015382
Synonyms: sodium:sulphate symporter activity
Parent terms: is a secondary active sulfate transmembrane transporter activity; is a solute:sodium symporter activity
